GO term: gamma-secretase complex
Species: Danio rerio
Database: Gene Ontology annotations
Description: A protein complex that has aspartic-type endopeptidase activity and contains a presenilin catalytic subunit (either PSEN1 or PSEN2), an APH1 subunit (multiple genes and splice variants exist), nicastrin (NCT), and presenilin enhancer (aka PEN-2 or Psenen), as the core complex. Variants of the complex with different subunit compositions differ in localization and specific substrates. Additionally, variants of the complex exist that contain a additional regulatory subunit as well as the four core subunits; known regulatory subunits include gamma-secretase-activating protein (aka gSAP), TMP1 (aka TMED10), and CD147 antigen (aka basigin). Gamma-secretase cleaves type I transmembrane protein substrates, including the cell surface receptor Notch and the amyloid-beta precursor protein.
Identifier: GO:0070765
Synonyms: presenilin complex
Parent terms: is a plasma membrane protein complex; is a catalytic complex
Aspect: cellular component
Evidence codes: IBA biological aspect of ancestor; IEA electronic annotation; ISS sequence or structural similarity

Genes annotated directly (4):
- aph1b (aph-1B gamma-secretase subunit): part of, IBA; IEA
- psen1 (presenilin 1): part of, ISS; IBA
- psen2 (presenilin 2): part of, IBA
- psenen (presenilin enhancer, gamma-secretase subunit): part of, ISS; IBA
